Disease: intracranial embolism
Species: Mus musculus
Database: Alliance of Genome Resources disease annotations
Description: Blocking of a blood vessel in the SKULL by an EMBOLUS which can be a blood clot (THROMBUS) or other undissolved material in the blood stream. Most emboli are of cardiac origin and are associated with HEART DISEASES. Other non-cardiac sources of emboli are usually associated with VASCULAR DISEASES.
Identifier: DOID:4372
Synonyms: Brain Emboli; Brain Embolism; Brain Embolus; Cerebral Emboli; Cerebral Embolism; Cerebral embolism with cerebral infarction
Parent terms: is a cerebrovascular disease; is a Intracranial Embolism and Thrombosis
Evidence codes: IEA electronic annotation

Associated genes (1):
- Kl (klotho): implicated via orthology, IEA based on KL (Hsa)
